Organism: Rattus norvegicus
Source: Rat Genome Database disease ontology annotations
Evidence codes: ISO sequence orthology; ISS sequence or structural similarity

Genes annotated directly (1):
- Chkb (choline kinase beta): ISO from CTD; ISO from OMIM; ISO from ClinVar PMID:21665002; 1 more

Disease: megaconial type congenital muscular dystrophy
A congenital muscular dystrophy characterized by autosomal recessive inheritance of early-onset muscle wasting and intellectual disability with enlarged mitochondria that are more prevalent towards the periphery of the fibers that has material basis in homozygous or compound heterozygous mutation in the CHKB gene on chromosome 22q13.
Identifier: DOID:0110632
Synonyms: congenital megaconial myopathy; congenital muscular dystrophy due to phosphatidylcholine biosynthesis defect; congenital muscular dystrophy with mitochondrial structural abnormalities; MDCMC; megaconial congenital muscular dystrophy
Parent terms: is a congenital muscular dystrophy; is a autosomal recessive disease
